Organism: Homo sapiens
Source: Orphanet rare diseases and associated genes

Associated genes (1):
- ANKZF1 (ankyrin repeat and zinc finger peptidyl tRNA hydrolase 1): disease-causing germline mutation(s) (loss of function), PMID:28302725

Disease: Early-onset inflammatory bowel disease-ulcerative skin lesions-immunodeficiency syndrome
Identifier: ORPHA:714477
Parent terms: is a Rare immune disease with inflammatory bowel disease; is a Immune dysregulation disease with immunodeficiency
